Organism: Homo sapiens
Source: SynGO

Annotated genes (7):
- CACNA1B (calcium voltage-gated channel subunit alpha1 B): PMID 7832825 (intacttissue, field, antagonist)
- ERC1 (ELKS/RAB6-interacting/CAST family member 1): PMID 25209271 (cultneuron, confocal, wffluo, patchclamp, knockout)
- ERC2 (ELKS/RAB6-interacting/CAST family member 2): PMID 25209271 (cultneuron, confocal, wffluo, patchclamp, knockout)
- PRRT2 (proline rich transmembrane protein 2): PMID 27052163 (cultneuron, patchclamp, generic, ip, rnai, overexpression)
- RIMBP2 (RIMS binding protein 2): PMID 27671655 (cultneuron, hires, optical, knockout, antibody)
- RIMS1 (regulating synaptic membrane exocytosis 1): PMID 21241895 (cultneuron, confocal, patchclamp, knockout)
- RIMS2 (regulating synaptic membrane exocytosis 2): PMID 21241895 (cultneuron, confocal, patchclamp, knockout)

Synaptic term: regulation of calcium-dependent activation of synaptic vesicle fusion
GO term: GO:0150037
